Relations of Homo sapiens PARP1 in curated interaction databases, through Pathway Commons (part 2 of 2)

PARP1 interacts with MYO1E (BioGRID) [PMID 35013556, 35271311]; MYO5B (BioGRID) [PMID 35013556]; MYOF (BioGRID) [PMID 35013556]; MYSM1 (BioGRID) [PMID 34079125]; NAA15 (BioGRID) [PMID 35831314]; NAA40 (BioGRID) [PMID 33916271]; NADSYN1 (IntAct/BioGRID) [PMID 30021884]; NANOG (IntAct) [PMID 25702638]; NAP1L1 (IntAct/BioGRID) [PMID 24463511, 35013556]; NARS1 (BioGRID) [PMID 35013556]; NASP (DIP) [PMID 20080577]; NAT10 (BioGRID) [PMID 31616951, 34079125]; NBN (IntAct) [PMID 19629035]; NCALD (BioGRID) [PMID 35271311]; NCAPD2 (BioGRID) [PMID 16543152, 35831314]; NCAPG (BioGRID) [PMID 16543152, 35831314]; NCAPH (BioGRID) [PMID 35831314]; NCBP1 (IntAct) [PMID 32960270]; NCBP2 (IntAct) [PMID 32960270]; NCK1 (BioGRID) [PMID 35271311]; NCKAP1 (BioGRID) [PMID 35013556, 35271311]; NCL (BioGRID/HPRD) [PMID 9642267, 15848144, 34079125, 35013556, 35831314]; NCOA6 (BioGRID/HPRD) [PMID 12519782, 35831314]; NDN (IntAct/BioGRID) [PMID 32529326]; NECAP1 (BioGRID) [PMID 35271311].
PARP1 interacts with NEDD8 (BioGRID/HPRD) [PMID 16620772, 30804002]; NEIL3 (BioGRID) [PMID 31980815]; NEK3 (BioGRID) [PMID 35013556]; NEK4 (IntAct/BioGRID) [PMID 25798074]; NEPRO (BioGRID) [PMID 34079125]; NF2 (BioGRID) [PMID 26549023]; NFATC1 (BioGRID) [PMID 18078995]; NFATC2 (BioGRID) [PMID 27637333]; NFATC2IP (BioGRID) [PMID 34079125]; NFIA (BioGRID) [PMID 34079125]; NFIB (BioGRID) [PMID 34079125]; NFIC (IntAct/BioGRID) [PMID 24145797, 35271311]; NFKB1 (IntAct/BioGRID/HPRD) [PMID 11590148, 16204234, 16799643, 25609649]; NFKB2 (IntAct) [PMID 14743216]; NFX1 (BioGRID) [PMID 31059266]; NFYA (BioGRID) [PMID 35831314]; NFYB (BioGRID) [PMID 35831314]; NFYC (BioGRID) [PMID 35831314]; NIBAN1 (BioGRID) [PMID 35013556]; NIPBL (BioGRID) [PMID 34079125]; NIPSNAP2 (IntAct/BioGRID) [PMID 20562859, 35013556]; NKAPD1 (BioGRID) [PMID 34079125]; NKRF (BioGRID) [PMID 34079125]; NKX2-1 (BioGRID) [PMID 28192407]; NLRP2 (BioGRID) [PMID 35013556].
PARP1 interacts with NMNAT1 (IntAct/DIP) [PMID 17360427]; NOC2L (BioGRID) [PMID 34079125]; NOC3L (BioGRID) [PMID 34079125]; NOL10 (BioGRID) [PMID 34079125]; NOL11 (BioGRID) [PMID 34079125]; NOL6 (BioGRID) [PMID 35013556]; NOL8 (BioGRID) [PMID 34079125]; NOL9 (BioGRID) [PMID 35013556]; NOLC1 (BioGRID/HPRD) [PMID 15848144, 34079125]; NONO (BioGRID/HPRD) [PMID 15848144, 35831314]; NOP14 (BioGRID) [PMID 34079125]; NOP2 (BioGRID/HPRD) [PMID 15848144, 34079125]; NOP53 (BioGRID) [PMID 34079125]; NOP56 (BioGRID) [PMID 34079125]; NOP58 (BioGRID) [PMID 34079125]; NOTCH1 (IntAct/BioGRID) [PMID 23022380]; NPM1 (BioGRID/HPRD) [PMID 9642267, 14759373, 15808511, 15848144, 18259216, 34079125 and 1 more]; NQO1 (BioGRID) [PMID 24140708]; NR2C1 (BioGRID) [PMID 34079125]; NR2C2 (BioGRID) [PMID 30463901]; NR2F2 (BioGRID) [PMID 35271311]; NR3C1 (BioGRID) [PMID 28611094]; NR5A2 (BIND) [PMID 15808511]; NRF1 (BioGRID) [PMID 19181665]; NSA2 (BioGRID) [PMID 35013556].
PARP1 interacts with NSD1 (BioGRID) [PMID 34079125]; NSD2 (BioGRID) [PMID 31248990, 34079125, 35013556, 35271311]; NSD3 (BioGRID) [PMID 34079125]; NTMT1 (BioGRID) [PMID 35013556]; NTRK1 (BioGRID) [PMID 25921289]; NUCKS1 (BioGRID) [PMID 35271311]; NUDCD3 (IntAct/BioGRID) [PMID 30021884]; NUDT16 (BioGRID) [PMID 31911551]; NUMA1 (BioGRID) [PMID 35013556, 35271311]; NUP188 (BioGRID) [PMID 34079125, 35271311]; NUP85 (BioGRID) [PMID 35013556]; NUPR1 (BioGRID) [PMID 32780723]; NVL (BioGRID) [PMID 34079125, 35013556]; NXF1 (BioGRID) [PMID 22658674]; NXN (BioGRID) [PMID 35013556]; OARD1 (IntAct) [PMID 23481255]; OBSL1 (BioGRID) [PMID 24711643]; OGT (BioGRID) [PMID 32994395]; OLA1 (BioGRID) [PMID 35013556]; ORC3 (BioGRID) [PMID 34079125]; OTUD4 (BioGRID) [PMID 35013556]; OVOL2 (BioGRID) [PMID 30542118]; PA2G4 (BioGRID) [PMID 35013556]; PAF1 (BioGRID) [PMID 34079125, 35013556]; PAFAH1B3 (BioGRID) [PMID 35013556].
PARP1 interacts with PAGE4 (BioGRID) [PMID 32698014]; PAICS (BioGRID) [PMID 35013556]; PAK4 (IntAct) [PMID 29100370]; PAN2 (BioGRID) [PMID 23398456]; PAPSS1 (BioGRID) [PMID 35013556]; PAPSS2 (BioGRID) [PMID 35013556]; PARG (IntAct/BioGRID) [PMID 23481255, 34079125]; PARN (BioGRID) [PMID 34079125]; PARP2 (IntAct/DIP/BioGRID/HPRD) [PMID 11948190, 12217960, 19629035, 19666485, 35271311]; PARP3 (BioGRID/HPRD) [PMID 12640039, 20064938]; PARP9 (BioGRID) [PMID 23230272, 24886089]; PAX8 (BioGRID) [PMID 31391550]; PBRM1 (DIP/BioGRID) [PMID 20130577, 35271311]; PCBP1 (BioGRID) [PMID 35102251]; PCID2 (BioGRID) [PMID 34079125]; PCNA (BioGRID/HPRD) [PMID 12930846, 20129057, 20302655, 20303835, 21690293, 35013556]; PDCD11 (BioGRID) [PMID 34079125]; PDCD6 (BioGRID) [PMID 35013556]; PDCD6IP (BioGRID) [PMID 35013556]; PDLIM7 (BioGRID) [PMID 24140708]; PDS5A (BioGRID) [PMID 34079125, 35013556]; PDS5B (BioGRID) [PMID 34079125]; PDXK (BioGRID) [PMID 35013556]; PELI1 (BioGRID) [PMID 30987826]; PELO (BioGRID) [PMID 35013556].
PARP1 interacts with PES1 (BioGRID) [PMID 34079125]; PEX19 (BIND) [PMID 15808511]; PFN1 (BioGRID) [PMID 35013556]; PGD (BioGRID) [PMID 35013556]; PGK1 (BioGRID) [PMID 35013556]; PGM3 (BioGRID) [PMID 35013556]; PGR (IntAct/BioGRID) [PMID 10750018, 33846359]; PHB1 (BioGRID) [PMID 24140708, 27025967, 34079125]; PHC1 (BioGRID) [PMID 34079125]; PHC3 (BioGRID) [PMID 34079125]; PHF10 (BioGRID) [PMID 34079125, 35271311]; PHF14 (BioGRID/HPRD) [PMID 17158748, 35271311]; PHF2 (BioGRID) [PMID 34079125]; PHF3 (BioGRID) [PMID 34079125]; PHF6 (BioGRID) [PMID 35013556]; PHF8 (BioGRID) [PMID 34079125]; PHGDH (BioGRID) [PMID 35013556]; PHIP (BioGRID) [PMID 34079125]; PHKB (BioGRID) [PMID 35013556]; PI4KB (BIND) [PMID 15808511]; PIAS1 (BioGRID/HPRD) [PMID 15848144, 34079125, 34537242]; PIAS2 (IntAct/BioGRID) [PMID 19779455, 34079125]; PIAS4 (IntAct/BioGRID) [PMID 19779455, 20696768, 35013556]; PICALM (BioGRID) [PMID 35271311]; PIH1D1 (BioGRID) [PMID 28515276].
PARP1 interacts with PIK3R4 (BioGRID) [PMID 35013556]; PINK1 (BIND/BioGRID) [PMID 15808511, 31300519]; PINX1 (BioGRID) [PMID 34079125]; PIP5K1A (BIND/BioGRID) [PMID 15808511, 35271311]; PKN2 (BioGRID) [PMID 35013556]; PKNOX1 (BioGRID) [PMID 35271311]; PLEKHA4 (BioGRID) [PMID 31091453]; PLPP3 (BIND) [PMID 15808511]; PLS1 (BioGRID) [PMID 35831314]; PML (BioGRID) [PMID 15808511, 34795231]; PNKP (BioGRID) [PMID 15385968, 35271311]; PNN (BioGRID) [PMID 35013556]; PNO1 (BioGRID) [PMID 35013556]; POGZ (BIND/BioGRID) [PMID 15808511, 34079125, 35013556, 35271311]; POLA1 (BioGRID/HPRD) [PMID 9518481, 9563011, 35831314]; POLA2 (BioGRID) [PMID 9518481]; POLB (IntAct/BioGRID) [PMID 20302655, 20303835, 26186194, 28514442, 35271311]; POLD1 (BioGRID) [PMID 35831314]; POLE (BioGRID) [PMID 35013556, 35831314]; POLG2 (BioGRID) [PMID 24140708]; POLR1A (BioGRID) [PMID 35013556]; POLR1B (BioGRID) [PMID 35013556]; POLR1C (BioGRID) [PMID 35013556]; POLR1E (BioGRID) [PMID 34079125]; POLR2A (BIND/BioGRID/HPRD) [PMID 15640154, 15899964, 35831314].
PARP1 interacts with POLR2H (BioGRID) [PMID 35831314]; POP1 (BioGRID) [PMID 35013556]; POU2F1 (BioGRID/HPRD) [PMID 9537509]; POU5F1 (IntAct) [PMID 25702638]; PPA1 (HPRD) [PMID 19303849]; PPAN (BioGRID) [PMID 34079125]; PPARGC1B (IntAct/BioGRID) [PMID 30021884]; PPM1B (BioGRID) [PMID 37506885]; PPM1G (IntAct/BioGRID) [PMID 27880917, 34079125, 35013556]; PPP1CB (BioGRID) [PMID 34079125]; PPP1R15A (IntAct) [PMID 29109149]; PPP2R1A (BioGRID) [PMID 35013556]; PPP2R2A (IntAct/BioGRID) [PMID 30021884]; PPP3CA (BioGRID) [PMID 35013556]; PPP3CC (BioGRID) [PMID 35013556]; PPT1 (BioGRID) [PMID 26217791]; PRDM16 (BioGRID) [PMID 30462309]; PRDM2 (BioGRID) [PMID 34079125]; PRDX3 (BioGRID) [PMID 35013556]; PRDX6 (BioGRID) [PMID 35013556]; PREB (BioGRID) [PMID 35013556]; PRKAA1 (IntAct/BioGRID) [PMID 20562859]; PRKAB1 (IntAct) [PMID 17353931]; PRKDC (IntAct/DIP/BioGRID/HPRD) [PMID 9398855, 12519782, 15640154, 15848144, 16794079, 17308091 and 7 more]; PRKN (BioGRID) [PMID 32929329, 35256949, 35509820].
PARP1 interacts with PRM1 (BioGRID) [PMID 35013556]; PRMT1 (BioGRID) [PMID 18280497, 34728620]; PRMT5 (HPRD) [PMID 17158748]; PRP4K (BioGRID) [PMID 35271311]; PRPF19 (BioGRID) [PMID 35013556]; PRPF31 (BioGRID) [PMID 34079125, 35013556]; PRPF40A (BioGRID) [PMID 35013556]; PRPF6 (BioGRID) [PMID 34079125]; PRPF8 (BioGRID/HPRD) [PMID 15848144, 28515276]; PRPS1 (BioGRID) [PMID 35271311]; PRPS2 (BioGRID) [PMID 35013556, 35271311]; PRPSAP1 (BioGRID) [PMID 35271311]; PRPSAP2 (BioGRID) [PMID 35271311]; PSAT1 (BioGRID) [PMID 35013556]; PSEN2 (BIND) [PMID 15808511]; PSIP1 (BioGRID) [PMID 34079125, 35271311]; PSMA6 (BioGRID) [PMID 35013556]; PSMB4 (BIND) [PMID 15808511]; PSMB5 (BioGRID) [PMID 35013556]; PSMD12 (BioGRID) [PMID 35013556]; PSMD2 (BioGRID) [PMID 35013556]; PSMD4 (BIND) [PMID 15808511]; PSMD5 (BioGRID) [PMID 35013556]; PSPC1 (BioGRID) [PMID 35013556]; PTGS2 (BIND) [PMID 15808511].
PARP1 interacts with PTK2 (BioGRID) [PMID 18206965]; PTPN13 (BioGRID) [PMID 35013556]; PTPN2 (BioGRID) [PMID 35013556]; PYHIN1 (IntAct/BioGRID) [PMID 25665578]; QRICH1 (BioGRID) [PMID 35013556]; RAB2B (BioGRID) [PMID 35013556]; RAB30 (BioGRID) [PMID 35013556]; RAB33B (BioGRID) [PMID 35013556]; RAB38 (BioGRID) [PMID 35013556]; RAB3GAP2 (BioGRID) [PMID 35013556]; RAB4B (BioGRID) [PMID 35013556]; RABL6 (BioGRID) [PMID 35013556]; RACGAP1 (BioGRID) [PMID 34079125]; RAD18 (BioGRID) [PMID 31076518, 34079125]; RAD21 (BioGRID) [PMID 34079125]; RAD23A (BioGRID) [PMID 24140708]; RAD50 (BioGRID) [PMID 35013556, 35831314]; RAD51AP1 (BioGRID) [PMID 34079125]; RAD54L (BIND) [PMID 15808511]; RAF1 (IntAct/BioGRID) [PMID 36244648, 37045861]; RAI1 (BioGRID) [PMID 34079125]; RAN (HPRD) [PMID 17158748]; RANBP6 (BioGRID) [PMID 34079125]; RANGAP1 (BioGRID) [PMID 35013556]; RAP1GDS1 (BioGRID) [PMID 35831314].
PARP1 interacts with RARA (BIND/IntAct/BioGRID/HPRD) [PMID 15808511, 18259216, 25303530, 34079125, 35831314]; RASL10B (IntAct/BioGRID) [PMID 25640309]; RB1 (BIND/BioGRID) [PMID 15949438, 34079125, 35013556]; RB1CC1 (BioGRID) [PMID 34226595]; RBBP4 (DIP) [PMID 20080577]; RBBP7 (DIP) [PMID 20080577]; RBL2 (BIND) [PMID 15525513, 15861133]; RBM14 (BioGRID/HPRD) [PMID 11443112, 35831314]; RBM19 (BioGRID) [PMID 34079125]; RBM25 (BioGRID) [PMID 35013556]; RBM28 (BioGRID) [PMID 34079125]; RBM34 (BioGRID) [PMID 34079125]; RBM39 (BioGRID) [PMID 28302793]; RBM45 (IntAct/BioGRID) [PMID 26979993]; RBM8A (BioGRID) [PMID 35013556]; RBMX (BioGRID) [PMID 35013556]; RBX1 (BioGRID) [PMID 30349055]; RC3H1 (BioGRID) [PMID 26170170]; RCC1 (HPRD) [PMID 17158748]; RCHY1 (BioGRID) [PMID 34091597]; RECQL (IntAct/DIP/BioGRID) [PMID 23396353, 35271311]; RECQL4 (BioGRID) [PMID 29229926]; RECQL5 (BioGRID) [PMID 34079125]; RELA (IntAct/BioGRID/HPRD) [PMID 11590148, 14743216, 16204234, 18280497, 35831314]; REPIN1 (BioGRID) [PMID 35013556].
PARP1 interacts with REST (BioGRID) [PMID 27976729]; REXO4 (BioGRID) [PMID 34079125]; RFC1 (BioGRID) [PMID 35271311, 35831314]; RFC2 (BioGRID) [PMID 34079125, 35271311]; RFC3 (BioGRID) [PMID 35271311]; RFC4 (BioGRID) [PMID 35271311]; RFC5 (BioGRID) [PMID 34079125, 35271311]; RFX5 (BIND/BioGRID) [PMID 15808511, 34079125]; RGS4 (BIND) [PMID 15808511]; RGS8 (IntAct/BioGRID) [PMID 30021884]; RHEB (BioGRID) [PMID 35013556]; RHOA (BioGRID) [PMID 35013556]; RHOBTB1 (BIND) [PMID 15949438]; RHOT2 (BioGRID) [PMID 35013556]; RIC8A (BioGRID) [PMID 35013556]; RICTOR (BioGRID) [PMID 35973513]; RIOK2 (IntAct/BioGRID) [PMID 23455922]; RIPK1 (BioGRID) [PMID 35013556]; RLF (BioGRID) [PMID 34079125]; RNF126 (BioGRID) [PMID 34388456]; RNF144A (BioGRID) [PMID 29212245]; RNF146 (IntAct/BioGRID) [PMID 21799911, 21825151, 26186194, 28514442, 35271311]; RNF166 (IntAct/BioGRID) [PMID 26186194, 28514442]; RNF168 (BioGRID) [PMID 30037213]; RNF169 (BioGRID) [PMID 34079125].
PARP1 interacts with RNF2 (BioGRID) [PMID 34079125, 35271311]; RNF4 (IntAct/BioGRID) [PMID 19779455, 29180619, 35013556]; RNF8 (BioGRID) [PMID 35831895]; RNH1 (IntAct/BioGRID) [PMID 21276451, 35013556]; ROCK1 (BioGRID) [PMID 35013556]; RPA1 (BioGRID) [PMID 24332808, 27723720, 35831314]; RPA2 (IntAct/BioGRID) [PMID 24332808, 26186194, 28514442, 33961781, 35831314]; RPA3 (DIP/BioGRID) [PMID 19666485, 24332808, 35831314]; RPA4 (IntAct/BioGRID) [PMID 26186194, 28514442]; RPL10 (IntAct/BioGRID) [PMID 26496610]; RPL14 (BioGRID) [PMID 24140708]; RPL19 (BioGRID) [PMID 24140708]; RPL27 (BioGRID) [PMID 35013556]; RPL27A (BioGRID) [PMID 24140708]; RPL29 (BioGRID) [PMID 35013556]; RPL3 (BioGRID) [PMID 34079125]; RPL35 (BioGRID) [PMID 24140708]; RPL35A (BioGRID) [PMID 35013556]; RPL5 (BioGRID) [PMID 34079125]; RPL7L1 (BioGRID) [PMID 35013556, 35271311]; RPLP0 (BioGRID) [PMID 35013556]; RPS11 (BioGRID) [PMID 34079125]; RPS23 (BioGRID) [PMID 34079125]; RPS27A (BioGRID) [PMID 35271311]; RPS29 (BioGRID) [PMID 35013556].
PARP1 interacts with RPS3A (BioGRID/HPRD) [PMID 11790116]; RPS8 (BioGRID) [PMID 24140708]; RPSA (BioGRID) [PMID 35013556]; RREB1 (BioGRID) [PMID 34079125]; RRM1 (BioGRID) [PMID 35013556, 35271311]; RRP12 (BioGRID) [PMID 34079125]; RRP15 (BioGRID) [PMID 34079125]; RRP1B (IntAct/BioGRID) [PMID 19710015, 20926688, 34079125]; RRP8 (BioGRID) [PMID 35013556]; RRS1 (BioGRID) [PMID 34079125]; RSBN1 (BioGRID) [PMID 34079125]; RSBN1L (BioGRID) [PMID 34079125]; RSF1 (BioGRID) [PMID 34079125, 35271311]; RSL1D1 (BioGRID) [PMID 35013556]; RSPH1 (IntAct) [PMID 35914814]; RTF1 (BioGRID) [PMID 34079125]; RTKN (BioGRID) [PMID 35013556]; RUVBL1 (IntAct) [PMID 24463511]; RUVBL2 (IntAct/BioGRID) [PMID 24463511, 35271311]; RXRA (HPRD) [PMID 10082530]; RYBP (BioGRID) [PMID 35271311]; RYK (BioGRID) [PMID 21875946]; S100A4 (BIND/BioGRID) [PMID 15808511, 35013556]; S100A6 (BioGRID) [PMID 35013556]; S100A9 (BioGRID) [PMID 35013556].
PARP1 interacts with SACM1L (BioGRID) [PMID 35013556]; SACS (BioGRID) [PMID 35013556]; SAMD13 (BIND) [PMID 15808511]; SAMHD1 (BioGRID) [PMID 35013556]; SAP30 (BioGRID) [PMID 35271311]; SART1 (BioGRID) [PMID 35013556]; SATB2 (BioGRID) [PMID 34079125]; SCAF1 (BioGRID) [PMID 34079125]; SCAF11 (BioGRID) [PMID 34079125]; SCARNA22 (BioGRID) [PMID 22751105]; SCD5 (BioGRID) [PMID 35013556]; SCRIB (BioGRID) [PMID 35013556]; SDAD1 (BioGRID) [PMID 34079125]; SEC23A (BioGRID) [PMID 35013556]; SEC24C (BioGRID) [PMID 35013556]; SEC31A (BioGRID) [PMID 35013556]; SELENBP1 (BIND) [PMID 15808511]; SENP1 (BioGRID) [PMID 19622798]; SENP3 (BioGRID) [PMID 19622798, 35013556]; SENP6 (BioGRID) [PMID 34079125]; SEPTIN4 (BioGRID) [PMID 31924572]; SEPTIN9 (BioGRID) [PMID 35013556]; SERPINB9 (BioGRID) [PMID 35013556]; SERPINH1 (BioGRID) [PMID 34079125]; SET (HPRD) [PMID 14759373].
PARP1 interacts with SETD1A (BioGRID) [PMID 31076518]; SF1 (BioGRID) [PMID 35013556]; SF3A1 (BioGRID) [PMID 35013556]; SF3B1 (HPRD) [PMID 15848144]; SF3B3 (HPRD) [PMID 15848144]; SFPQ (BioGRID/HPRD) [PMID 15848144, 35013556]; SGO2 (BioGRID) [PMID 34079125]; SH3BP4 (BioGRID) [PMID 35013556]; SH3GL3 (IntAct/BioGRID) [PMID 31980649]; SHC1 (BIND) [PMID 15808511]; SHMT2 (BioGRID) [PMID 22658674]; SHPRH (BioGRID) [PMID 35271311]; SIN3A (BioGRID) [PMID 35271311]; SIRT1 (BioGRID) [PMID 19470756, 34750509]; SIRT2 (BioGRID) [PMID 34555594]; SIRT6 (BioGRID) [PMID 34244565, 34750509]; SKIC3 (BioGRID) [PMID 35013556]; SLC25A1 (BioGRID) [PMID 34079125]; SLC25A13 (BioGRID) [PMID 34079125]; SLC25A15 (BioGRID) [PMID 35013556]; SLC27A4 (BioGRID) [PMID 35013556]; SLC2A1 (BioGRID) [PMID 35013556]; SLC2A5 (BIND) [PMID 15808511]; SLC3A2 (BioGRID) [PMID 35013556]; SLC7A6 (BioGRID) [PMID 35271311].
PARP1 interacts with SLFN11 (BioGRID) [PMID 33536335]; SLU7 (BioGRID) [PMID 34079125]; SLX4 (IntAct) [PMID 19596235]; SLX4IP (BioGRID) [PMID 34187905]; SLX9 (BioGRID) [PMID 34079125]; SMAD2 (BioGRID) [PMID 35831314]; SMAD3 (BioGRID) [PMID 35831314]; SMAD4 (BioGRID) [PMID 35831314]; SMARCA1 (BioGRID) [PMID 18922045, 34079125, 35271311]; SMARCA2 (BioGRID) [PMID 34079125]; SMARCA4 (BIND/DIP/BioGRID) [PMID 15780937, 20130577, 35271311]; SMARCA5 (BioGRID) [PMID 35271311]; SMARCAD1 (BioGRID) [PMID 21549307, 34079125]; SMARCB1 (DIP/BioGRID) [PMID 20130577, 35271311]; SMARCC1 (DIP/BioGRID) [PMID 20130577, 34079125]; SMARCC2 (DIP/BioGRID) [PMID 20130577, 34079125, 35271311]; SMARCD1 (DIP) [PMID 20130577]; SMARCD2 (DIP) [PMID 20130577]; SMARCD3 (DIP) [PMID 20130577]; SMARCE1 (DIP/BioGRID) [PMID 20130577, 34079125]; SMC1A (BioGRID) [PMID 34079125]; SMC2 (BioGRID) [PMID 35831314]; SMC4 (BioGRID) [PMID 35831314]; SMCHD1 (BioGRID) [PMID 34079125]; SMURF2 (BioGRID) [PMID 32167680, 33734501].
PARP1 interacts with SNAI1 (IntAct/BioGRID) [PMID 21577210, 29331416]; SNCA (BioGRID) [PMID 36634849]; SND1 (BioGRID) [PMID 31536960, 35013556]; SNF8 (BioGRID) [PMID 35831314]; SNRNP200 (HPRD) [PMID 15848144]; SNRNP27 (IntAct/BioGRID) [PMID 28514442]; SNRPA1 (HPRD) [PMID 15848144]; SNRPB (BioGRID) [PMID 35013556]; SNRPD2 (BioGRID) [PMID 35013556]; SNRPF (BioGRID) [PMID 35013556]; SNX2 (BioGRID) [PMID 35013556]; SNX27 (BIND) [PMID 15808511]; SOX2 (IntAct/BioGRID) [PMID 21280222, 25702638]; SP1 (BioGRID) [PMID 17961220]; SPI1 (IntAct) [PMID 21575865]; SPP1 (BioGRID) [PMID 24140708]; SPRR1A (BIND) [PMID 15808511]; SPRTN (BioGRID) [PMID 34551432]; SPTA1 (IntAct/BioGRID) [PMID 30021884]; SQSTM1 (BioGRID) [PMID 28796254, 31536960]; SRBD1 (BioGRID) [PMID 34079125, 35271311]; SRC (BioGRID) [PMID 35831314]; SRCAP (IntAct/BioGRID) [PMID 24463511, 34079125]; SREK1 (BioGRID/HPRD) [PMID 14559993]; SRF (IntAct) [PMID 35016035].
PARP1 interacts with SRFBP1 (BioGRID) [PMID 34079125]; SRRM1 (BioGRID) [PMID 35013556]; SRSF1 (HPRD) [PMID 15848144]; SRSF10 (BioGRID) [PMID 34316707]; SRSF2 (BioGRID) [PMID 35013556]; SSBP1 (BioGRID) [PMID 32877691]; SSRP1 (IntAct/BioGRID) [PMID 24463511, 28514442, 34079125, 35013556, 35271311]; STAG1 (BioGRID) [PMID 34079125]; STAG2 (BioGRID) [PMID 34079125]; STAM2 (BioGRID) [PMID 35271311]; STAU1 (BioGRID) [PMID 30948266, 35013556]; STIP1 (BioGRID) [PMID 33239621, 35013556]; STK4 (IntAct) [PMID 23386615]; STRAP (BioGRID) [PMID 35013556]; STRBP (BioGRID) [PMID 35013556]; STT3A (BioGRID) [PMID 34079125]; STT3B (BioGRID) [PMID 35013556]; STUB1 (BioGRID) [PMID 27787517, 34079125]; SUB1 (BioGRID) [PMID 34079125, 35831314]; SUMO1 (IntAct/BioGRID) [PMID 19779455, 35013556]; SUMO2 (IntAct/BioGRID) [PMID 19779455, 32786267, 35013556]; SUPT16H (IntAct/BioGRID) [PMID 16682447, 24463511, 34079125, 35013556, 35271311]; SUPT5H (BioGRID) [PMID 34079125, 35013556]; SUPT6H (BioGRID) [PMID 34079125]; SURF4 (BioGRID) [PMID 34079125, 35013556].
PARP1 interacts with SUZ12 (BioGRID) [PMID 34079125]; SVIL (BioGRID) [PMID 35013556]; SWAP70 (BioGRID/HPRD) [PMID 9642267]; SYCP2L (IntAct/BioGRID) [PMID 30021884]; SYNCRIP (BioGRID) [PMID 35013556]; TAF1 (BIND) [PMID 15899964, 15988478]; TAF13 (BioGRID) [PMID 17643375]; TAF3 (BioGRID) [PMID 34079125]; TAF6L (BioGRID) [PMID 35013556]; TAGLN (IntAct/BioGRID) [PMID 32774160, 35013556]; TAGLN2 (BioGRID) [PMID 35013556]; TAL1 (BioGRID) [PMID 16407974]; TARS1 (BioGRID) [PMID 35013556]; TBCD (BioGRID) [PMID 35013556]; TBL3 (BioGRID) [PMID 34079125]; TBP (BioGRID) [PMID 35013556]; TCEA2 (BioGRID) [PMID 17643375]; TCF3 (DIP/BioGRID) [PMID 9050988]; TCF4 (HPRD) [PMID 17283121]; TCF7L2 (IntAct/BioGRID) [PMID 17283121, 27684187, 30833792]; TCOF1 (HPRD) [PMID 15848144]; TDP1 (BioGRID) [PMID 35271311]; TENT4B (BioGRID) [PMID 35013556]; TERF2IP (BioGRID) [PMID 15100233, 35831314]; TEX10 (BioGRID) [PMID 34079125].
PARP1 interacts with TFAM (BioGRID) [PMID 35271311]; TFAP2A (BioGRID) [PMID 35271311]; TFB2M (BioGRID) [PMID 35013556]; TFCP2 (BioGRID) [PMID 31501420, 35271311]; THOC6 (BioGRID) [PMID 35013556]; THRA (BIND/BioGRID) [PMID 15808511, 17242407]; THRAP3 (BioGRID) [PMID 16204234]; THRB (BioGRID) [PMID 17242407]; THRSP (IntAct/BioGRID) [PMID 25640309]; TIMELESS (BioGRID) [PMID 34079125]; TIMM29 (BioGRID) [PMID 35013556]; TIPARP (BioGRID) [PMID 35439318]; TLE1 (BioGRID) [PMID 35831314]; TMEM126A (BioGRID) [PMID 35013556]; TMPO (BioGRID) [PMID 28902428]; TMX1 (BioGRID) [PMID 35271311]; TNFSF18 (BIND) [PMID 15808511]; TNPO1 (BioGRID) [PMID 34079125]; TNPO3 (BioGRID) [PMID 35013556]; TOE1 (BioGRID) [PMID 35013556]; TOP1 (BIND/IntAct/BioGRID/HPRD) [PMID 12519782, 15247263, 15640154, 15848144, 17158748, 34079125 and 2 more]; TOP2A (IntAct/BioGRID/HPRD) [PMID 14759373, 15848144, 20085707, 34079125, 35013556, 35271311 and 1 more]; TOP2B (BioGRID/HPRD) [PMID 16794079, 19303849, 34079125, 35013556, 35271311, 35831314]; TOP3A (BioGRID) [PMID 35013556]; TOPBP1 (BioGRID) [PMID 17340632, 34079125].
PARP1 interacts with TOPORS (BioGRID) [PMID 17803295]; TP53 (IntAct/DIP/BioGRID/HPRD) [PMID 9312059, 9565608, 12898523, 14627987, 15044383, 32807901 and 1 more]; TP53BP1 (BioGRID) [PMID 31911551, 35013556]; TP53BP2 (BIND) [PMID 15808511]; TPX2 (BioGRID) [PMID 35271311]; TRA2B (BioGRID) [PMID 35013556]; TRAF2 (IntAct) [PMID 14743216]; TRAF5 (BIND) [PMID 15808511]; TRAF6 (IntAct) [PMID 14743216]; TRAFD1 (BioGRID) [PMID 35013556]; TRAIP (BioGRID) [PMID 27462463]; TRIB2 (BioGRID) [PMID 33414446]; TRIB3 (BioGRID) [PMID 34729304]; TRIM14 (BioGRID) [PMID 29053956]; TRIM28 (BioGRID) [PMID 18676401]; TRIM29 (IntAct/BioGRID) [PMID 20211142, 26381412]; TRIM33 (BioGRID) [PMID 36261009]; TRIM37 (BioGRID) [PMID 33194618]; TRIM56 (BioGRID) [PMID 35013556]; TRIM58 (BIND) [PMID 15808511]; TRIM67 (BioGRID) [PMID 36215168]; TRIP12 (BioGRID) [PMID 32755579, 34079125]; TRIP13 (BioGRID) [PMID 35013556]; TRIP6 (BioGRID) [PMID 35013556]; TRMT1L (BioGRID) [PMID 35013556].
PARP1 interacts with TRRAP (IntAct) [PMID 24463511]; TST (BioGRID) [PMID 35013556]; TUBB (BioGRID) [PMID 24140708]; TUBB1 (BioGRID) [PMID 24140708]; TUBG1 (BioGRID) [PMID 34079125]; TUFT1 (BIND) [PMID 15808511]; TXNIP (BioGRID) [PMID 27437069]; U2AF2 (BioGRID) [PMID 35013556]; U2SURP (BioGRID) [PMID 34079125]; UBA1 (BioGRID) [PMID 35013556]; UBA2 (BioGRID) [PMID 34079125]; UBAP2 (BioGRID) [PMID 35013556]; UBC (IntAct) [PMID 19779455]; UBE2I (BioGRID) [PMID 9197546, 15561718, 19596686, 23871147]; UBE2L3 (BioGRID) [PMID 35013556]; UBE2M (BioGRID) [PMID 28581483]; UBE2O (BioGRID) [PMID 36273042]; UBE2S (BioGRID) [PMID 35013556]; UBP1 (BioGRID) [PMID 35271311]; UBTF (BioGRID) [PMID 34079125]; UBXN7 (BioGRID) [PMID 34079125]; UFL1 (BioGRID) [PMID 32807901]; UHRF1 (BioGRID) [PMID 24782312, 31964471, 34079125, 35271311]; UHRF2 (BioGRID) [PMID 27129234, 34111398]; UIMC1 (BioGRID) [PMID 25252691, 34079125].
PARP1 interacts with ULK1 (BioGRID) [PMID 28796254]; URB1 (BioGRID) [PMID 34079125]; URB2 (BioGRID) [PMID 34079125]; USF1 (IntAct/BioGRID/HPRD) [PMID 19303849]; USO1 (BioGRID) [PMID 35013556]; USP10 (BioGRID) [PMID 32382008]; USP11 (BioGRID) [PMID 31504778, 33567341]; USP14 (BioGRID) [PMID 30425250, 34085162, 35013556]; USP36 (IntAct/BioGRID) [PMID 19615732, 34079125]; USP48 (BioGRID) [PMID 34079125]; USP5 (BioGRID) [PMID 35013556]; USP7 (BioGRID) [PMID 35013556, 36243803]; UTP14A (BioGRID) [PMID 34079125]; UTP18 (BioGRID) [PMID 34079125]; UTP20 (BioGRID) [PMID 34079125]; UTP3 (BioGRID) [PMID 34079125]; UTP4 (BioGRID) [PMID 35013556]; VCAM1 (IntAct/BioGRID) [PMID 19738201, 22623428]; VCP (BioGRID) [PMID 35013556]; VHL (BioGRID) [PMID 21942715]; VIRMA (BioGRID) [PMID 29507755, 34079125, 35013556]; VPS72 (BIND/IntAct/BioGRID) [PMID 15808511, 24463511, 35271311]; VRK1 (BioGRID) [PMID 28927264, 34079125]; VRK3 (BioGRID) [PMID 28927264]; WARS1 (BioGRID) [PMID 35013556].
PARP1 interacts with WDHD1 (BioGRID) [PMID 34079125]; WDR3 (BioGRID) [PMID 35013556]; WDR36 (BioGRID) [PMID 34079125, 35013556]; WDR43 (BioGRID) [PMID 34079125]; WDR5 (BioGRID) [PMID 33022573]; WDR70 (BioGRID) [PMID 35013556]; WDR76 (IntAct/BioGRID) [PMID 25817432, 27248496, 28514442, 31353912]; WDR77 (HPRD) [PMID 17158748]; WEE2-AS1 (BioGRID) [PMID 36168628]; WIZ (BioGRID) [PMID 34079125]; WLS (BioGRID) [PMID 35013556]; WRN (BIND/IntAct/BioGRID/HPRD) [PMID 14596914, 14734561]; WRNIP1 (BioGRID) [PMID 34079125, 35013556]; WWP2 (BioGRID) [PMID 31048545, 32139900, 36257929]; XPC (IntAct/BioGRID) [PMID 28514442, 28760956, 33961781, 34079125, 34591612, 35271311]; XPR1 (BIND) [PMID 15808511]; XRCC1 (IntAct/BioGRID/HPRD) [PMID 9584196, 12897160, 15044383, 18971944, 20302655, 20303835 and 6 more]; XRCC4 (BioGRID) [PMID 34079125]; XRCC5 (IntAct/DIP/BioGRID/HPRD) [PMID 10400681, 12519782, 14734561, 15640154, 16490787, 16794079 and 16 more]; XRCC6 (IntAct/DIP/BioGRID/HPRD) [PMID 10400681, 12519782, 14734561, 15640154, 16490787, 16794079 and 15 more]; YAP1 (BioGRID) [PMID 25796446, 27684187, 31501420]; YARS1 (IntAct/DIP) [PMID 25533949]; YBX1 (BioGRID) [PMID 35013556, 35271311]; YBX3 (BioGRID) [PMID 35271311]; YJU2 (BioGRID) [PMID 34079125].
PARP1 interacts with YTHDC1 (BioGRID) [PMID 34079125]; YTHDC2 (BioGRID) [PMID 35013556]; YY1 (IntAct/BioGRID) [PMID 23531880, 34079125]; ZBTB10 (BioGRID) [PMID 34079125]; ZBTB16 (BioGRID) [PMID 17340613]; ZBTB18 (IntAct) [PMID 35800763]; ZBTB21 (BioGRID) [PMID 34079125]; ZBTB24 (BioGRID) [PMID 32865561]; ZBTB33 (BIND) [PMID 15543138]; ZBTB7A (BioGRID) [PMID 26446488]; ZBTB9 (IntAct/BioGRID) [PMID 20211142, 34079125]; ZC3H18 (BioGRID) [PMID 29298432]; ZC3H7B (BioGRID) [PMID 35013556]; ZDHHC5 (IntAct) [PMID 31402609]; ZEB1 (BioGRID) [PMID 34079125, 34462429]; ZFP64 (BioGRID) [PMID 35271311]; ZFP91-CNTF (BioGRID) [PMID 35013556]; ZKSCAN4 (BioGRID) [PMID 34079125]; ZMAT2 (BioGRID) [PMID 34079125]; ZMYM3 (BioGRID) [PMID 34079125]; ZMYM4 (BioGRID) [PMID 34079125]; ZNF106 (BioGRID) [PMID 34079125]; ZNF136 (BioGRID) [PMID 34079125]; ZNF146 (BioGRID) [PMID 34079125]; ZNF148 (BioGRID) [PMID 34079125].
PARP1 interacts with ZNF24 (BioGRID) [PMID 34079125, 35013556]; ZNF281 (BioGRID) [PMID 34079125]; ZNF292 (BioGRID) [PMID 34079125]; ZNF330 (BioGRID) [PMID 34079125]; ZNF362 (BioGRID) [PMID 34079125]; ZNF365 (BioGRID) [PMID 23966166]; ZNF384 (BioGRID) [PMID 34079125, 35013556]; ZNF423 (IntAct/BioGRID/HPRD) [PMID 14623329, 22863007]; ZNF451 (BioGRID) [PMID 34079125]; ZNF512 (BioGRID) [PMID 34079125, 35271311]; ZNF512B (BioGRID) [PMID 34079125]; ZNF644 (BioGRID) [PMID 34079125]; ZNF687 (BIND) [PMID 15808511]; ZNF711 (BioGRID) [PMID 34079125]; ZNF746 (BioGRID) [PMID 25315684]; ZNF83 (BioGRID) [PMID 34750509]; ZRANB1 (BioGRID) [PMID 35944360]; ZRANB2 (BioGRID) [PMID 34079125]; ZSCAN21 (BioGRID) [PMID 34079125].
PARP1 is in a complex with ACTB (CORUM) [PMID 15607978]; CALR (CORUM) [PMID 16522924]; CAMK2D (CORUM) [PMID 15607978]; CCNA2 (CORUM) [PMID 12006500]; CCNB1 (CORUM) [PMID 12006500]; CDK1 (CORUM) [PMID 12006500]; CDK2 (CORUM) [PMID 12006500]; CDK8 (CORUM) [PMID 15808511]; CREBBP (CORUM) [PMID 15607978]; CTCF (CORUM) [PMID 14759373]; DHX30 (CORUM) [PMID 16522924]; H2AC18 (CORUM) [PMID 14759373]; H2AC19 (CORUM) [PMID 14759373]; H2AX (CORUM) [PMID 16522924]; H2AZ1 (CORUM) [PMID 14759373]; H2BC26 (CORUM) [PMID 16522924]; H3C1 (CORUM) [PMID 15607978]; H3C10 (CORUM) [PMID 15607978]; H3C11 (CORUM) [PMID 15607978]; H3C12 (CORUM) [PMID 15607978]; H3C2 (CORUM) [PMID 15607978]; H3C3 (CORUM) [PMID 15607978]; H3C4 (CORUM) [PMID 15607978]; H3C6 (CORUM) [PMID 15607978]; H3C7 (CORUM) [PMID 15607978].
PARP1 is in a complex with H3C8 (CORUM) [PMID 15607978]; H4C1 (CORUM) [PMID 15607978]; H4C11 (CORUM) [PMID 15607978]; H4C12 (CORUM) [PMID 15607978]; H4C13 (CORUM) [PMID 15607978]; H4C14 (CORUM) [PMID 15607978]; H4C15 (CORUM) [PMID 15607978]; H4C16 (CORUM) [PMID 15607978]; H4C2 (CORUM) [PMID 15607978]; H4C3 (CORUM) [PMID 15607978]; H4C4 (CORUM) [PMID 15607978]; H4C5 (CORUM) [PMID 15607978]; H4C6 (CORUM) [PMID 15607978]; H4C8 (CORUM) [PMID 15607978]; H4C9 (CORUM) [PMID 15607978]; HES1 (CORUM) [PMID 15607978]; HSPA4 (CORUM) [PMID 15607978]; HSPA5 (CORUM) [PMID 16522924]; KAT2B (CORUM) [PMID 15607978]; KPNA1 (CORUM) [PMID 14759373]; KPNA3 (CORUM) [PMID 14759373]; LIG1 (CORUM) [PMID 12006500]; LIG3 (CORUM) [PMID 29632340]; LMNA (CORUM) [PMID 14759373]; MED6 (CORUM) [PMID 15808511].
PARP1 is in a complex with MRE11 (CORUM) [PMID 15100233]; MYH10 (CORUM) [PMID 15607978]; NCAPD2 (CORUM) [PMID 16543152]; NCAPG (CORUM) [PMID 16543152]; NCAPH (CORUM) [PMID 16543152]; NCL (CORUM) [PMID 15607978]; NCOA6 (CORUM) [PMID 12519782]; NONO (CORUM) [PMID 15607978]; NPM1 (CORUM) [PMID 14759373, 15607978, 16522924]; POLA1 (CORUM) [PMID 12006500]; POLD1 (CORUM) [PMID 12006500]; POLE (CORUM) [PMID 12006500]; POLR2A (CORUM) [PMID 15607978]; PRKDC (CORUM) [PMID 12519782]; RAD50 (CORUM) [PMID 15100233, 15607978]; RFC1 (CORUM) [PMID 12006500]; RFC2 (CORUM) [PMID 12006500]; RPA1 (CORUM) [PMID 12006500]; RPA2 (CORUM) [PMID 12006500]; RPA3 (CORUM) [PMID 12006500]; SMC2 (CORUM) [PMID 16543152]; SMC4 (CORUM) [PMID 16543152]; SRC (CORUM) [PMID 15607978]; TERF2 (CORUM) [PMID 15100233]; TERF2IP (CORUM) [PMID 15100233].
PARP1 is in a complex with TLE1 (CORUM) [PMID 15607978]; TOP1 (CORUM) [PMID 12006500]; TOP2A (CORUM) [PMID 14759373]; TOP2B (CORUM) [PMID 15607978]; WRN (CORUM) [PMID 14734561]; XRCC1 (CORUM) [PMID 16543152]; XRCC5 (CORUM) [PMID 12519782, 14734561, 15100233]; XRCC6 (CORUM) [PMID 12519782, 14734561, 15100233].